Spinal Rigidity
Homo sapiens, Harmonizome dataset DisGeNET Gene-Phenotype Associations

Reduced ability to move the vertebral column with a resulting limitation of neck and trunk flexion. (Human Phenotype Ontology, HP_0003306)

Link: https://www.disgenet.org/browser/0/1/0/C1858025
Set type: phenotype
Association: gene-phenotype associations curated from genetic association studies
Measurement: genetic association by data aggregation from genome-wide association and other genetic association studies

Genes (55):
- ACTA1 (actin alpha 1, skeletal muscle)
- ACVR1 (activin A receptor type 1)
- AGPAT2 (1-acylglycerol-3-phosphate O-acyltransferase 2)
- AGRN (agrin)
- BAG3 (BAG cochaperone 3)
- BSCL2 (BSCL2 lipid droplet biogenesis associated, seipin)
- CAPN3 (calpain 3)
- CAV1 (caveolin 1)
- CAVIN1 (caveolae associated protein 1)
- CFL2 (cofilin 2)
- CHAT (choline O-acetyltransferase)
- COL12A1 (collagen type XII alpha 1 chain)
- COL13A1 (collagen type XIII alpha 1 chain)
- COL6A1 (collagen type VI alpha 1 chain)
- COL6A2 (collagen type VI alpha 2 chain)
- COL6A3 (collagen type VI alpha 3 chain)
- DES (desmin)
- DYSF (dysferlin)
- EMD (emerin)
- FHL1 (four and a half LIM domains 1)
- FKTN (fukutin)
- FOS (Fos proto-oncogene, AP-1 transcription factor subunit)
- HSPG2 (heparan sulfate proteoglycan 2)
- INPP5K (inositol polyphosphate-5-phosphatase K)
- KBTBD13 (kelch repeat and BTB domain containing 13)
- KLHL41 (kelch like family member 41)
- KY (kyphoscoliosis peptidase)
- LMNA (lamin A/C)
- LMOD3 (leiomodin 3)
- MGME1 (mitochondrial genome maintenance exonuclease 1)
- MYBPC1 (myosin binding protein C1)
- MYH7 (myosin heavy chain 7)
- MYO9A (myosin IXA)
- MYPN (myopalladin)
- NEB (nebulin)
- ORAI1 (ORAI calcium release-activated calcium modulator 1)
- POMT1 (protein O-mannosyltransferase 1)
- POMT2 (protein O-mannosyltransferase 2)
- PPARG (peroxisome proliferator activated receptor gamma)
- SELENON (selenoprotein N)
- SEPSECS (Sep (O-phosphoserine) tRNA:Sec (selenocysteine) tRNA synthase)
- SLC18A3 (solute carrier family 18 member A3)
- SLC25A1 (solute carrier family 25 member 1)
- SLC5A7 (solute carrier family 5 member 7)
- SNAP25 (synaptosome associated protein 25)
- SYNE1 (spectrin repeat containing nuclear envelope protein 1)
- SYNE2 (spectrin repeat containing nuclear envelope protein 2)
- SYT2 (synaptotagmin 2)
- TMEM43 (transmembrane protein 43)
- TOR1AIP1 (torsin 1A interacting protein 1)
- TPM2 (tropomyosin 2)
- TPM3 (tropomyosin 3)
- TRIP4 (thyroid hormone receptor interactor 4)
- TTN (titin)
- VAMP1 (vesicle associated membrane protein 1)
